Organism: Homo sapiens
Source: Enrichr library DSigDB
Set type: genes related to a drug: targets, kinase assay hits, perturbation signatures and literature links
Resource: http://tanlab.ucdenver.edu/DSigDB/DSigDBv1.0/

Genes (27):
ACHE, AHR, ALDH1A1, ALOX15, AR, BCHE, CES1, CYP19A1, CYP3A4, ESR1, GAPDH, GNAI1, HPGD, HSD17B10, HSPB1, KCNH2, MAPK1, MAPT, NFE2L2, NR1H4, NR3C1, PPARD, PTGER2, RGS12, TDP1,
TP53, VDR

Gene set: Chloranil TTD 00007128
